Gene set: Fatty acid degradation
Species: Saccharomyces cerevisiae
Database: YeastEnrichr library KEGG 2019
Set type: genes taking part in a curated pathway

Genes (19):
- ADH1 (alcohol dehydrogenase ADH1)
- ADH2 (alcohol dehydrogenase ADH2)
- ADH3 (alcohol dehydrogenase ADH3)
- ADH4 (alcohol dehydrogenase ADH4)
- ADH5 (alcohol dehydrogenase ADH5)
- ALD4 (aldehyde dehydrogenase (NADP(+)) ALD4)
- ALD5 (aldehyde dehydrogenase (NAD(P)(+)) ALD5)
- ALD6 (aldehyde dehydrogenase (NADP(+)) ALD6)
- DIT2 (putative cytochrome P450)
- ECI1 (dodecenoyl-CoA isomerase)
- ERG10 (acetyl-CoA C-acetyltransferase)
- FAA1 (long-chain fatty acid-CoA ligase FAA1)
- FAA2 (medium-chain fatty acid-CoA ligase FAA2)
- FAA3 (long-chain fatty acid-CoA ligase FAA3)
- FAA4 (long-chain fatty acid-CoA ligase FAA4)
- HFD1 (hexadecenal dehydrogenase)
- POT1 (acetyl-CoA C-acyltransferase)
- POX1 (acyl-CoA oxidase)
- SFA1 (bifunctional alcohol dehydrogenase/S-(hydroxymethyl)glutathione dehydrogenase)
